FOXF2 (forkhead box F2)
Homo sapiens, ChEA3 tissue library, liver

Content: genes co-expressed with the factor in samples of this tissue

Co-expressed genes (300):
ZIC5, POU3F2, SKOR2, ZFHX3, POU3F3, STUM, NOVA2, FOXB2, RNF182, AHRR, HMGB3, SP8, FEZF2, RP11-424I3.1, EYA4, FOXN1, BEGAIN, CCN5, NPTX1, TAS2R41, GLP2R, RP1-258N20.3, SCARA3, SAMD11, WNT10B,
FOXL2, HMX3, OR2Z1, AC138647.1, HCN2, CTC-295J13.3, ALPI, MYO10, MUC12, RPL18AP14, HNRNPA1P38, KCNJ18, KIF26A, EIF1P4, NCS1, PPP1R11P2, MFSD12, FOLR1, AC016717.1, IRS4, FZD2, GLI2, TEX36, FOXF1, FOXE1,
SLC16A6, CTD-2228K2.2, ART1, TWIST2, HOXC11, LRFN4, NYAP2, CRTC3, TRIP13, PASD1, GLIS1, SPINK13, RPL7P3, RP6-24A23.6, SYDE1, SPINK5, EEF1A2, OR51B4, TSPAN7, INA, CTD-2287O16.3, SPMAP2, HOXC13, RP11-622C24.1, LLNLR-271C9.1,
SH3GL2, SLC7A5, EXOC3, KIAA1549, ANKRD30BL, IQGAP1, SPDL1, SYNC, GJA3, CHRM4, TEAD1, BCOR, IGFL1P1, CALHM3, TRABD2A, NKD2, OLFML2A, KRT19P4, CLPTM1L, NUAK1, MMP17, FTSJ1, GAL, LINC02693, ICE1,
DRGX, ANO4, MYO1E, FOXD1, FGF2, RP11-451F20.1, OR51M1, CCDC166, FOXL2NB, MN1, GTF3C4, TBX1, HUWE1, SFRP1, PXDN, HS3ST4, PTDSS2, CR848007.5, SLC6A7, TMEM178B, AC092570.1, RGS20, NPM1P9, KLHL35, ABL1,
RTL6, RP11-989E6.13, RP11-810P12.1, SBK3, AF277315.19, TBC1D28, FOXL1, ARHGAP23, E2F7, EGFR, NCR3LG1, FBN2, MAP4, TMTC1, OR51C1, CHCHD4P4, HOXC10, GPR156, TPM2, SMC1A, PKM, RANP1, CD44, LIMA1, DLX4,
FBXL16, GLT8D2, JPH3, CAMKK1, FLNA, HPDL, RP11-471M2.4, AK5, GREM1, HORMAD1, NUP160, SPIN1, ALPP, PYGO1, DLX2, SEL1L2, GSDME, CAVIN3, SET, ITGB1, ZNF860, HOXA13, AC007919.18, RASSF8, RP11-703P11.1,
IL11, ABCC1, NRIP3, CCT5, CALU, NKAIN3, LRP8, LGALS1, CHN1, CHRM2, NPAS3, KIRREL1, C20orf141, CD55, ANLN, OLR1, FGD1, PALS1, MCM2, HIGD1AP6, TRIO, LCE2A, TBX2, RP11-404P21.8, RP11-373E16.1,
CEP55, CIZ1, FJX1, LPAR1, PTPRS, PLP2, HMGA1P1, LY6K, CPEB2, RP11-73M18.2, HOXC9, EN2, POLA1, BASP1, RP11-789L4.1, HMGN2P3, NCOR2, UQCRFS1P2, RP11-561C5.7, OR51B2, SHISAL1, CHD3, GS1-184P14.2, FAM81A, TBX5,
NCAPD2, DYNC1H1, MGAT5B, RP1-290F12.3, BACE2, CEND1, TUBB4BP3, ZNF804A, AC005559.3, PIANP, KLF14, GIPC3, PIERCE2, OR13C4, ACTR3P2, ADCY3, GPR75-ASB3, MYOCD, CTD-2356P16.6, PLEC, CAMSAP1, TKT, APCDD1L, BDNF, AC234582.1,
CH507-42P11.2, KCNQ2, MYLKP1, RP5-878I13.2, MARCHF4, MRPL35P1, PODXL2, CIMAP1D, KCNJ12, HMGN2P31, OR13C1P, ELF4, HMG20B, EXOC6B, RP11-720N19.1, HOXB5, IRX4, RARG, TRERF1, RPL41P2, CTB-14A14.2, ARMC9, ITPR1, MEX3D, RAB35,
GBX2, PRC1, EEF2, RP3-377O6.2, CAMK1G, CBARP, HMGN2P6, LMNA, CSPG4, SCRN1, MANSC4, HOXA5, DIRAS1, TPM4, NPM1P11, RP11-460N20.4, CLIP3, KRT80, RP11-317B17.4, PRKCI, LUZP1, PFKM, RP11-269G24.7, SNRNP200, SLCO3A1
